Organism: Homo sapiens
Source: Enrichr library Rummagene signatures
Set type: gene sets mined from supplementary tables of open-access papers
Resource: https://rummagene.com/

Labelled up (293):
CPA5, H3C14, NOD1, TBX1, ZNF462, TRIM34, UBOX5, PSEN1, TP63, P2RY12, ISG15, RNF139, TRIM21, DCAF6, C1QTNF7, GBP3, FLT3LG, TMEM67, PARP14, IFIT1B, GBP1, NRAP, IL12RB1, PRSS41, PLS1,
DUSP4, BDNF, SLC5A11, LEF1, CLASRP, PPM1E, TLR3, APOL6, LSG1, HFE, UTRN, TFAP2A, CNTN4, CYB561, UGT1A8, CEACAM5, NMI, HBB, FGF1, WDR25, ACSL5, NLRC5, ECE1, GK2, SLC15A3,
APOBEC3D, MOV10, DCN, APOBEC3H, UGT1A10, ZFHX3, IL18BP, TRIM44, TBC1D1, ATF5, IFI44, MTMR14, HSDL2, UGT1A9, AFF2, USF1, UMODL1, TAS2R10, DHX15, GLRX, CLCN4, ABCA12, NR4A3, CYLD, JDP2,
OPTN, SPINK1, SOCS1, PLA2G2D, RBCK1, ARMC3, CAMK2G, TAP1, PSG4, PHF3, TAB3, IFI35, CEACAM7, ZNFX1, SDC2, IFNL1, PSME1, OR4S2, ZNF880, CEACAM1, OAS3, B2M, BRD7, TRIM26, LIMS2,
GPHRB, ZEB2, PANX1, TAAR5, IKZF4, ABHD6, TIMP3, MS4A3, SCAMP1, DHX58, TAPBP, UGT1A7, CASP7, TRIM50, TAP2, IFNL3, RBM41, EPSTI1, OR7G3, ACTN1, MCCC1, TENM4, PSG8, APOL2, PYCARD,
HAVCR1, PARP10, SCN11A, HBD, PSMB9, DDX60, ZFP37, RNF31, WDR49, IRF2, CCNT1, TAPBPL, NDUFC1, CPXCR1, IFIT3, RBM25, LYZL6, TSC22D2, H3C13, H3C15, PCGF5, ACP2, FAM111A, MOB3C, PGK1,
CD209, APOL1, HIBADH, ACBD5, STON2, INPP4A, ENTPD1, CNDP2, PAK3, MTUS1, ARL9, CALHM6, MPC2, F5, SP110, ANTXR1, AQP8, PSG1, HNRNPL, ZBTB20, SEC16B, PKIB, OAZ1, LMO7, MCM9,
PSME2, OGFR, CRKL, GNA13, PARP4, TNFRSF14, TCF7L2, L3MBTL4, AQP1, LIPC, GHITM, PCDH18, E2F5, FLI1, GJD3, CDC42SE2, SULF1, FKBP6, SP140, TARDBP, ZNF566, MAPK10, SEMA3E, ZNF583, MDK,
ECPAS, RHOJ, IFIT2, ECHS1, SHQ1, FMR1, TNS3, TMTC1, ERAP1, RAPGEF2, CSF2RA, ZBTB32, ZBP1, PRRG4, KIAA1191, SERPINB7, UBE2L6, MMAA, LPCAT4, ANKEF1, TNFSF13B, SLC13A1, EDARADD, MITF, WARS1,
APOBEC3F, NUP62, FGFR4, NEDD1, KLRD1, SLC25A22, GSDMD, TMEM140, IFIT1, PARP3, DTX3L, HNRNPH2, OR2W3, IFNL2, BATF, TMEM174, VWA3B, C2CD2, VPS54, ANKRD29, UBR1, LGI4, IPCEF1, CEACAM6, APOBEC3G,
IL15, AMOT, GRIK5, FBXL16, EEF2, GBP2, GPHRA, CD274, ETS1, PCNA, PSG7, BST2, DTNA, APOBEC3B, OR6A2, PSG3, ZNF518A, CLVS1, PARP9, NPHS2, POGLUT3, ENTREP3, PSG6, PSMB8, MDGA1,
PSG9, MAB21L2, IL4I1, NUB1, PDGFRB, SP140L, OR56A3, FASTKD5, RCC2, STRIP1, NR1H3, ESR2, IFT74, UBA7, PRKD2, PRRC2C, XPO6, WLS

Set: PMC8755441-mmc3.xlsx-IRF1-UP-mono
Study: PMC8755441
